# Waardenburg syndrome type 2

Organism: Homo sapiens
Source: GenCC gene-disease validity submissions

Genes (6):
- SNAI2 (snail family transcriptional repressor 2): supportive (autosomal dominant, Orphanet) PMID:12444107
- EDNRB (endothelin receptor type B): supportive (autosomal dominant, Orphanet) PMID:28236341
- SOX10 (SRY-box transcription factor 10): supportive (autosomal dominant, Orphanet) PMID:17999358 PMID:21898658
- TYR (tyrosinase): supportive (autosomal dominant, Orphanet) PMID:9158138
- KITLG (KIT ligand): supportive (autosomal dominant, Orphanet) PMID:26522471; limited (autosomal dominant, G2P) PMID:26522471
- MITF (melanocyte inducing transcription factor): definitive (autosomal dominant, ClinGen) PMID:7874167 PMID:7874168; supportive (autosomal dominant, Orphanet) PMID:23098757; strong (autosomal dominant, PanelApp Australia) PMID:27889061 PMID:32541011

Identifier: MONDO:0019517
